Organism: Homo sapiens
Source: Enrichr library CellMarker 2024
Set type: marker genes of a cell type
Resource: http://bio-bigdata.hrbmu.edu.cn/CellMarker/

Genes (18):
- TM4SF1 (transmembrane 4 L six family member 1)
- KCNK17 (potassium two pore domain channel subfamily K member 17)
- TSPAN7 (tetraspanin 7)
- CDH5 (cadherin 5)
- BST2 (bone marrow stromal cell antigen 2)
- CLEC14A (C-type lectin domain containing 14A)
- GJA4 (gap junction protein alpha 4)
- DLL4 (delta like canonical Notch ligand 4)
- GJA5 (gap junction protein alpha 5)
- PLVAP (plasmalemma vesicle associated protein)
- TMEM100 (transmembrane protein 100)
- CDX2 (caudal type homeobox 2)
- KDR (kinase insert domain receptor)
- NELL2 (neural EGFL like 2)
- PECAM1 (platelet and endothelial cell adhesion molecule 1)
- CD99 (CD99 molecule (Xg blood group))
- RAMP2 (receptor activity modifying protein 2)
- UNC5B (unc-5 netrin receptor B)

Set: Epithelial Cell Transformed Artery Human
